Organism: Homo sapiens
Source: Enrichr library DepMap CRISPR GeneDependency CellLines 2023
Set type: genes whose CRISPR knockout reduces the fitness of a cancer cell line
Resource: https://depmap.org/

Genes (535):
AARS2, ABCB10, ABHD15, ACD, ACSL3, ADAT3, ADRM1, AIFM1, AKTIP, ANKRD49, ANKRD52, ANP32E, APC, ARF1, ARF6, ARHGAP5, ARHGEF7, ARID2, ARL4D, ARMC5, ARMC6, ARPC2, ATF1, ATP23, ATP5MC1,
ATP5ME, ATP5MG, ATP5PO, ATP6V0E1, ATRX, B4GALT3, BAZ1B, BBS1, BCDIN3D, BIRC6, BRCA2, BRI3, BRMS1, BSCL2, BSN, BTAF1, C12orf56, C16orf86, C16orf95, C17orf58, C1QBP, C2orf68, C6orf136, CACNB3, CAMSAP2,
CARM1, CASC3, CC2D1B, CCDC12, CCDC184, CCDC43, CCDC51, CCDC88B, CCNC, CD2BP2, CDC42EP2, CDC42SE1, CDK6, CDK8, CEBPD, CEP131, CEP295, CEP43, CEP57, CFAP276, CFDP1, CHCHD3, CHD8, CHKA, CIT,
CKAP2L, CKS2, CLK2, CMC1, CMIP, CNIH2, CNIH4, CNOT7, CNOT9, CNTNAP3B, COA7, COQ2, COQ5, COX11, COX18, COX4I1, COX5B, CPAMD8, CPT2, CROCC, CS, CSH2, CST6, CUL2, CYC1,
CZIB, DAXX, DDN, DHX30, DICER1, DIP2B, DIPK1A, DNAJB6, DPM2, DPY30, DRAP1, DUSP12, E2F1, E2F3, EAF1, ECHDC2, EEF1E1, EFR3A, EGFR, EGLN3, EGR2, EHMT1, EHMT2, EIF3L, ELOA,
ENDOG, ENO1, ENPP7, EPC2, EPG5, EPN3, ERAL1, ERBB2, ERCC6L, FAAP20, FAM229A, FAR2, FASTKD4, FBLIM1, FBXL18, FGFR1OP2, FIS1, FKBP1A, FOSL1, GBA1, GCN1, GCNT3, GJA3, GLI4, GLIPR1L1,
GLRX3, GMNN, GOLGA8R, GOT2, GPI, GRK2, GRSF1, GSTM1, H1-1, H1-2, H2AC25, H2AC7, H2AC8, H2BC18, H2BC3, H3-3B, H3C3, H3C4, H4C1, H4C4, HAO2, HAPLN2, HCRT, HDAC7, HEATR3,
HJV, HNRNPA0, HNRNPA2B1, HNRNPF, HNRNPUL2, HOXB9, HOXC10, HOXD11, HSBP1, HSD17B10, HUS1, HYI, ICE2, IER3IP1, INS, INTS10, ISYNA1, ITGA6, ITGB1, JMJD6, JUNB, KATNB1, KCND3, KCNJ9, KIAA1143,
KIF18B, KIF22, KIF2C, KIFBP, KIFC1, KLF5, KRABD5, KRTAP5-1, KRTAP9-6, KRTCAP2, KXD1, LAGE3, LAMTOR4, LENG1, LENG8, LETMD1, LIN54, LIN9, LIX1L, LLPH, LMNA, LMNB1, LRRC73, LSM14A, LTF,
LYPLA1, MANF, MAP3K11, MAP4K2, MAPRE1, MARCHF5, MARCHF9, MARK2, MAST1, MATN1, MCMBP, MEAF6, MED19, MED25, METTL15, METTL17, MIB1, MICOS10, MICOS13, MIOS, MKRN1, MMP23B, MOGS, MON2, MPHOSPH8,
MPV17L2, MRPL1, MRPL12, MRPL16, MRPL17, MRPL18, MRPL19, MRPL24, MRPL28, MRPL46, MRPL48, MRPL50, MRPL58, MRPS18B, MRPS25, MRPS26, MRPS28, MRPS35, MRPS7, MRPS9, MSL1, MT2A, MTFMT, MTMR4, MUC20,
MYBL2, MYG1, MZT2A, NAA30, NAA38, NAA40, NAALADL1, NAF1, NASP, NCKAP1, NCOA4, NDE1, NDUFA6, NDUFA8, NDUFB11, NDUFB4, NDUFB6, NDUFC1, NDUFS2, NFATC2IP, NFE2L3, NFIA, NFKBIA, NFKBIE, NFYA,
NISCH, NKAPD1, NME2, NOA1, NRDC, NSMCE1, NUDCD2, NUP188, NUP42, NUPR2, NUTM2A, NXT1, OR4K1, OR5AU1, OR7G3, OSER1, OTX1, OVGP1, PABIR1, PACS1, PAGR1, PAK2, PALB2, PCM1, PCNT,
PCNX3, PCSK9, PDCD5, PDCD6IP, PDZK1, PF4, PFDN4, PIGH, PIK3CA, PITRM1, PKLR, PKN2, PLEKHM1, PLVAP, POC1A, POFUT1, POGZ, POLG2, POLR1G, POLR2M, POLR3D, POT1, PPA2, PPARGC1B, PPIH,
PPM1H, PPP1R3E, PPP4R3A, PPP6C, PPP6R3, PRCC, PRDM10, PRDX2, PRKAG1, PROCA1, PRRC2A, PRUNE1, PSMF1, PSMG1, PSTK, PTCD1, PTP4A1, PTTG1, PUS3, PYGM, PYURF, QRSL1, RAB13, RANBP1, RAPGEF1,
RASGRP2, RBM15, RBSN, RCC1L, RCE1, RCOR1, RCOR2, RDH5, REC8, RELA, REST, REV1, REX1BD, REXO2, RGP1, RHEBL1, RICTOR, RMI2, RMND5A, RNASEH2C, RNF168, RNF26, RNF31, RNF40, RPP25L,
RPUSD3, RPUSD4, RRAGA, RRAGC, RSAD1, RSPH9, RTN3, SAP130, SCAF4, SCG5, SCN3B, SCNM1, SCYL1, SELENOH, SEPSECS, SETD2, SETD5, SETDB1, SIGLEC11, SIMC1, SLC22A5, SLC25A38, SLC30A7, SLC35B2, SLC38A2,
SMARCA4, SMARCD1, SMG8, SMIM7, SMPD4, SNAI2, SNX32, SOCS3, SP1, SPAG5, SPINT1, SPNS1, SPTSSA, SRRM2, SSX5, STAG2, STAMBP, STEEP1, STN1, STX4, SYNCRIP, SYT12, TADA2A, TAF1D, TAF3,
TAF4, TAFAZZIN, TAPT1, TBC1D10A, TBC1D10B, TBC1D10C, TCERG1, TCF7L1, TEAD3, TEDC2, TEN1, TIMM17A, TIMM8A, TIMMDC1, TIPARP, TLN1, TM2D1, TM9SF4, TMEM165, TMEM167A, TMEM230, TMEM53, TMSB10, TMX2, TNPO1,
TOR2A, TP63, TRAF2, TRIM45, TRIM46, TRIM61, TROAP, TSC22D2, TSEN34, TSFM, TTC19, TTC9C, TUBA1A, TUBB4B, TXNRD1, TYRO3, TYW1, UBA6, UBE2A, UBE2H, UBE2S, UBE2V1, UBE2Z, UBIAD1, UBR5,
UGCG, UQCC3, USE1, USP14, USP15, USP24, VOPP1, VPS36, VPS4A, VTI1B, WAC, WARS2, WDR26, WDR48, WDR73, WDR83OS, WWTR1, XYLT2, YJEFN3, YME1L1, YPEL1, ZC3H13, ZC3H7A, ZDHHC11, ZFC3H1,
ZFP36L2, ZFX, ZNF143, ZNF217, ZNF273, ZNF506, ZNF593, ZNF658, ZNF98, ZNRD2

Gene set: TR146
